microRNA set: FGB
Species: Homo sapiens
Database: miEAA, miRTarBase mature

microRNAs (17):
- hsa-miR-197-3p
- hsa-miR-3155a
- hsa-miR-6890-5p
- hsa-miR-5587-5p
- hsa-miR-6855-5p
- hsa-miR-3170
- hsa-miR-3155b
- hsa-miR-6832-5p
- hsa-miR-6801-5p
- hsa-miR-29b-3p
- hsa-miR-29c-3p
- hsa-miR-1279
- hsa-miR-409-3p
- hsa-miR-484
- hsa-miR-144-3p
- hsa-miR-193b-5p
- hsa-miR-29a-3p
